# GOBP_HUMORAL_IMMUNE_RESPONSE

Organism: Mus musculus
Source: MSigDB 2026.2.Mm, GO biological process

humoral immune response

Members (283):
Krt6a, Fcer2a, Ccr2, Defa40, Rnase4, Defa41, Evpl, Slpi, Il17a, Ptprc, S100a9, Gimap3, Ang6, Susd4, Fam3a, H2bc27, Ccl20, Exo1, Cfi, Vsig4, Defa2, Defa29, Cd55, C1s1, Camp,
Cxcl12, Ifng, Fcmr, Ccl21b, Gm13275, Defb21, C1qa, Cd5l, Tac1, Defa27, Ccl28, Ctsg, Ccl26, Spns2, Ccr7, Ang2, Rbpj, Igha, A2m, Serping1, Ang4, Ccl4, Defa22, Ccl11, Sh2d1a,
Ccl25, Colec10, Cd59a, Ccl9, Ccl21a, Hrg, Cd37, Notch1, Notch2, Pomc, Cxcl15, Gapdhrt2, H2bc3, Ifna12, Nts, Ang5, Ifna14, Ifna13, Gpr183, Zp3, Bcl3, Ang, Ifne, H2bc26, Gata3,
Rarres2, Rnase6, Lgals4, Crp, Reg3g, Ccl7, Rpl30, H2bc21, Mef2c, Defa3, Pglyrp1, Wfdc11, Kng2, Masp1, Defb22, Ccl1, C1rb, C8g, Mbl2, Pglyrp4, Hamp2, Ptpn6, Fam3d, Defa31, Ifna1,
Cst9, Spag11a, Wfdc18, Cr1l, C1s2, Pla2g6, Hc, H2bc12, Wap, Defa35, Rpl39, Ppp2r3c, Alox5, B2m, Wfdc12, Tfe3, H2bc18, Elane, Cd81, Defa25, App, Ighg1, Ppl, Ighe, Ifnab,
Tnfrsf21, Defa20, Cfhr2, Gapdhrt, H2-DMa, Ccl17, Dao, Ccl2, Reg1, Bmi1, Cd59b, Wfdc16, Kng1, Fcna, C1qb, Foxj1, Defa17, C4bp, Cfhr4, Gm13271, Ppbp, Clu, Vip, Ccl3, Cd46,
C1ra, Ifna2, Reg3b, Galp, Defa24, C7, Traf3ip2, Bpifa1, Fcnb, Masp2, Ivl, Fgb, Cxcl13, Cfp, Il17f, Xcl1, C4a, C1qc, Ifna4, Wfdc15b, Cxcl14, Cfd, Cxcl10, Fga, Ifna11,
Pf4, Ccl22, Nppb, Colec11, Gata6, Aire, Defa26, Bpifa5, H2bc22, Ltf, Ifna6, Adm, Gm5849, C3, Gm13276, Trf, Pla2g1b, Cr2, Il36rn, Cfb, Ifna15, Ifna16, Leap2, H2bc14, Acod1,
Hamp, Ifnb1, Cxcl5, C1qbp, Tslp, Gimap5, Cfh, C2, H2bc9, Cxcl9, Ccl24, Ifnk, Fcgr2b, F2, Lta, Ccl8, Gm13283, Hmgn2, Defa30, Wfdc13, Dmbt1, C8b, Romo1, Zp3r, Mmp7,
C8a, Bpi, Ccl19, Jchain, Ifna5, Wfdc2, Defa28, Ighg3, Ifna9, Krt1, Npy, Defb1, Ccl5, Ighg2b, Pgc, Ccl6, C4b, Fau, Ccl12, Defa34, Sprr2a1, Il1b, Cd55b, Ighm, Klk7,
Klk5, Reg2, Wfdc21, Reg3a, Gzmk, Phb1, Tfeb, Defa23, Lgals3, Pglyrp3, AI182371, Mbl1, Wfdc9, Gapdh, Inhca, C6, Spon2, Rps19, Defa21, Wfdc3, F2rl1, Trem2, Cx3cl1, Lpo, Defa5,
Nod2, Hpx, Wfdc15a, Ifna7, Ighg2c, Tnf, C9, Ccl27a

Exact source: GO:0006959
